Disease: acquired thrombocytopenia
Species: Rattus norvegicus
Database: Alliance of Genome Resources disease annotations
Identifier: DOID:11126
Synonyms: secondary thrombocytopenia
Parent terms: is a thrombocytopenia
Evidence codes: IEA electronic annotation; IEP expression pattern

Associated genes (12):
- Pf4 (platelet factor 4): marker, IEP PMID:31863655
- Abcc2 (ATP binding cassette subfamily C member 2): implicated via orthology, IEA based on ABCC2 (Hsa)
- Gstm2 (glutathione S-transferase mu 2): implicated via orthology, IEA based on GSTM1 (Hsa)
- Il10 (interleukin 10): implicated via orthology, IEA based on IL10 (Hsa)
- Il1a (interleukin 1 alpha): marker via orthology, IEA based on IL1A (Hsa)
- Gstm1 (glutathione S-transferase mu 1): implicated via orthology, IEA based on GSTM1 (Hsa)
- Pecam1 (platelet and endothelial cell adhesion molecule 1): implicated via orthology, IEA based on PECAM1 (Hsa)
- Fcgr2a (Fc gamma receptor 2A): implicated via orthology, IEA based on FCGR2A (Hsa)
- Dpyd (dihydropyrimidine dehydrogenase): implicated via orthology, IEA based on DPYD (Hsa)
- Fcgr3a (Fc gamma receptor 3A): implicated via orthology, IEA based on FCGR3A (Hsa)
- Il1b (interleukin 1 beta): implicated via orthology, IEA based on IL1B (Hsa)
- Fcgr2al1 (Fc gamma receptor 2A like 1): implicated via orthology, IEA based on FCGR2A (Hsa)
